Pectobacterium parmentieri WPP163: curated Gene Ontology annotations
Source: UniProt-GOA
Evidence codes: ISS sequence or structural similarity

magnesium ion binding (molecular function, GO:0000287)
- Pecwa_4254 (D-galactonate dehydratase family member Pecwa_4254): enables, ISS
